dendritic microtubule (GO:1901588)
Mus musculus, miEAA, GO Annotations indirect mature

microRNAs (12):
- mmu-miR-129-5p
- mmu-miR-15a-5p
- mmu-miR-17-5p
- mmu-miR-181a-5p
- mmu-miR-26a-5p
- mmu-miR-344d-3p
- mmu-miR-344e-3p
- mmu-miR-34b-5p
- mmu-miR-362-5p
- mmu-miR-410-3p
- mmu-miR-5101
- mmu-miR-7b-5p
